# TFAM (transcription factor A, mitochondrial)

Organism: Homo sapiens
Source: GTRD 20.06
Method: at least one ChIP-seq meta-cluster of the factor in the promoter, -1000 to +100 bp from the transcription start site

Bound genes (65):
ARHGAP15, ENSG00000230021, ENSG00000231947, ENSG00000240103, ENSG00000249780, ENSG00000254824, ENSG00000255823, ENSG00000256148, ENSG00000256618, ENSG00000259045, ENSG00000263963, ENSG00000269028, ENSG00000271900, MT-CYB, MT-ND2, MT-ND5, MT-ND6, MT-RNR1, MT-TE, MT-TF, MT-TH, MT-TI, MT-TL2, MT-TM, MT-TP,
MT-TS2, MT-TT, MTATP6P2, MTATP6P3, MTCO1P12, MTCO1P25, MTCO1P45, MTCO3P12, MTCO3P13, MTCO3P22, MTCYBP18, MTCYBP35, MTND1P11, MTND1P14, MTND1P15, MTND1P22, MTND1P30, MTND1P36, MTND1P37, MTND1P6, MTND1P7, MTND1P9, MTND2P16, MTND2P33, MTND2P38,
MTND2P4, MTND2P8, MTND3P19, MTND4LP1, MTND4LP19, MTND4P12, MTND4P24, MTND5P10, MTND5P11, MTND6P4, MTRNR2L9, NMTRS-TGA3-1, RNU6-656P, RPL18AP8, SLC39A10
